Phenotype: Abnormal labia morphology
Species: Homo sapiens
Database: Human Phenotype Ontology gene annotations
Description: An anomaly of the labia, the externally visible portions of the vulva.
Identifier: HP:0000058
Synonyms: Abnormality of the labia
Parent terms: is a Abnormal female external genitalia morphology
Child terms with annotated genes: Labial hypertrophy (8); Labial hypoplasia (68); Abnormal labia minora morphology (43); Abnormal labia majora morphology (48)

Genes with this phenotype in their diseases (11):
- DHX37 (DEAH-box helicase 37): 46,XY partial gonadal dysgenesis (ORPHA:251510, very frequent)
- GATA4 (GATA binding protein 4): 46,XY partial gonadal dysgenesis (ORPHA:251510, very frequent)
- MAP3K1 (mitogen-activated protein kinase kinase kinase 1): 46,XY partial gonadal dysgenesis (ORPHA:251510, very frequent)
- NR0B1 (nuclear receptor subfamily 0 group B member 1): 46,XY partial gonadal dysgenesis (ORPHA:251510, very frequent)
- NR5A1 (nuclear receptor subfamily 5 group A member 1): 46,XY partial gonadal dysgenesis (ORPHA:251510, very frequent)
- SOX9 (SRY-box transcription factor 9): 46,XY partial gonadal dysgenesis (ORPHA:251510, very frequent)
- SRY (sex determining region Y): 46,XY partial gonadal dysgenesis (ORPHA:251510, very frequent)
- VAMP7 (vesicle associated membrane protein 7): 46,XY partial gonadal dysgenesis (ORPHA:251510, very frequent)
- WT1 (WT1 transcription factor): 46,XY partial gonadal dysgenesis (ORPHA:251510, very frequent)
- WWOX (WW domain containing oxidoreductase): 46,XY partial gonadal dysgenesis (ORPHA:251510, very frequent)
- ZFPM2 (zinc finger protein, FOG family member 2): 46,XY partial gonadal dysgenesis (ORPHA:251510, very frequent)

Further genes annotated to more specific terms (82):
ACTB, POR, UBE3B, DVL1, RAB3GAP1, ORC1, MYH3, RAB18, HERC2, VAC14, PWAR1, PORCN, ESCO2, AGPAT2, PWRN1, RAB3GAP2, FIG4, WNT5A, SETBP1, NIPBL, CDT1, CDC6, MAGEL2, GAD1, CTCF,
ROR2, OCA2, LIPE, TBC1D20, SLC25A24, SMCHD1, AR, DVL3, INSR, BRD4, SEMA3E, IRF6, CHRNG, BSCL2, NPAP1, ORC6, SNORD115-1, MKRN3-AS1, SMC1A, KAT6B, HYMAI, SMC3, MKRN3, MAU2, PLAGL1,
FGFR2, FDXR, SNORD116-1, ESR2, SMARCA2, B3GLCT, HSD3B2, TOP2B, FZD2, LMNA, SNHG14, TP63, ATIC, PPP2R3C, RBSN, SNRPN, NDN, ORC4, MAB21L1, RIPK4, DONSON, CHD7, RAD21, SIM1, HDAC8,
GMNN, CCNQ, HNRNPR, PMM2, CDC45, ECEL1, TWIST2
